Set: MP_ABSENT_ADENOHYPOPHYSIS
Species: Mus musculus
Database: MSigDB 2026.2.Mm, Mammalian Phenotype Ontology
Description: absence of the anterior part of the pituitary that secretes a variety of hormones
Exact source: MP:0008320

Members (6):
Fgf10, Rpgrip1l, B9d2, Fgfr2, Nog, Lhx3
